Organism: Homo sapiens
Source: Enrichr library Rare Diseases AutoRIF Gene Lists
Set type: genes associated with a disease
Resource: https://amp.pharm.mssm.edu/geneshot/

Genes (92):
- CFAP410 (cilia and flagella associated protein 410)
- SMO (smoothened, frizzled class receptor)
- PRPF8 (pre-mRNA processing factor 8)
- GLI1 (GLI family zinc finger 1)
- SCD (stearoyl-CoA desaturase)
- CEP120 (centrosomal protein 120)
- PKD2 (polycystin 2, transient receptor potential cation channel)
- SHH (sonic hedgehog signaling molecule)
- TFAP2A (transcription factor AP-2 alpha)
- EVC (EvC ciliary complex subunit 1)
- PTCH1 (patched 1)
- LBR (lamin B receptor)
- TFAP2C (transcription factor AP-2 gamma)
- ARL13B (ARF like GTPase 13B)
- PROKR2 (prokineticin receptor 2)
- FGFR3 (fibroblast growth factor receptor 3)
- DYNLL1 (dynein light chain LC8-type 1)
- UNC13D (unc-13 homolog D)
- ATM (ATM serine/threonine kinase)
- AGA (aspartylglucosaminidase)
- MAL (mal, T cell differentiation protein (MAL blood group))
- DYNC1H1 (dynein cytoplasmic 1 heavy chain 1)
- FMOD (fibromodulin)
- BGN (biglycan)
- DYNC2LI1 (dynein cytoplasmic 2 light intermediate chain 1)
- EFCAB7 (EF-hand calcium binding domain 7)
- TANK (TRAF family member associated NFKB activator)
- GLI3 (GLI family zinc finger 3)
- NKX2-5 (NK2 homeobox 5)
- EXOC4 (exocyst complex component 4)
- COIL (coilin)
- PRPF31 (pre-mRNA processing factor 31)
- TLR4 (toll like receptor 4)
- WFS1 (wolframin ER transmembrane glycoprotein)
- SOX9 (SRY-box transcription factor 9)
- GATA4 (GATA binding protein 4)
- BIK (BCL2 interacting killer)
- ZIC1 (Zic family zinc finger 1)
- FUZ (fuzzy planar cell polarity protein)
- KIF3A (kinesin family member 3A)
- ITGB6 (integrin subunit beta 6)
- DYNLT2B (dynein light chain Tctex-type 2B)
- SRI (sorcin)
- POLE (DNA polymerase epsilon, catalytic subunit)
- PKHD1 (PKHD1 ciliary IPT domain containing fibrocystin/polyductin)
- PRPF6 (pre-mRNA processing factor 6)
- IHH (Indian hedgehog signaling molecule)
- TBX5 (T-box transcription factor 5)
- CRMP1 (collapsin response mediator protein 1)
- SPR (sepiapterin reductase)
- NEK1 (NIMA related kinase 1)
- GLI2 (GLI family zinc finger 2)
- BPI (bactericidal permeability increasing protein)
- CSPP1 (centrosome and spindle pole associated protein 1)
- HP (haptoglobin)
- TMEM67 (transmembrane protein 67)
- DYNC2I1 (dynein 2 intermediate chain 1)
- DCN (decorin)
- IFT122 (intraflagellar transport 122)
- TBR1 (T-box brain transcription factor 1)
- SHOX (SHOX homeobox)
- IFT43 (intraflagellar transport 43)
- STAR (steroidogenic acute regulatory protein)
- IFT80 (intraflagellar transport 80)
- SUFU (SUFU negative regulator of hedgehog signaling)
- IFT57 (intraflagellar transport 57)
- IFT140 (intraflagellar transport 140)
- STK32B (serine/threonine kinase 32B)
- EVC2 (EvC ciliary complex subunit 2)
- DYNC2H1 (dynein cytoplasmic 2 heavy chain 1)
- TLR3 (toll like receptor 3)
- SBDS (SBDS ribosome maturation factor)
- FGF2 (fibroblast growth factor 2)
- KIAA0586 (KIAA0586)
- MSX1 (msh homeobox 1)
- PIBF1 (progesterone immunomodulatory binding factor 1)
- CANT1 (calcium activated nucleotidase 1)
- RP1 (RP1 axonemal microtubule associated)
- REN (renin)
- PIGA (phosphatidylinositol glycan anchor biosynthesis class A)
- COL11A2 (collagen type XI alpha 2 chain)
- RPGR (retinitis pigmentosa GTPase regulator)
- FGF18 (fibroblast growth factor 18)
- TTC21B (tetratricopeptide repeat domain 21B)
- TMC1 (transmembrane channel like 1)
- CPLANE1 (ciliogenesis and planar polarity effector complex subunit 1)
- DYNC2I2 (dynein 2 intermediate chain 2)
- IFT172 (intraflagellar transport 172)
- WDR35 (WD repeat domain 35)
- IDE (insulin degrading enzyme)
- TFAP2B (transcription factor AP-2 beta)
- WDR19 (WD repeat domain 19)

Set: Ellis-Van Creveld syndrome
